epidermis spinous layer
Mus musculus, Alliance of Genome Resources curated wild-type expression

Identifier: EMAPA:32785
Parent terms: part of epidermis
Aspect: anatomical structure

Genes expressed here (35):
- Gjb5 (gap junction protein, beta 5): (TS28, knock-in reporter) PMID:17961533
- Tgm1 (transglutaminase 1, K polypeptide): (TS26, RNA in situ) PMID:9448282; (TS26, immunohistochemistry) PMID:10984614
- Gja1 (gap junction protein, alpha 1): (TS26, immunohistochemistry) PMID:7889986; (TS28, immunohistochemistry) PMID:7889986
- Krt14 (keratin 14): (TS26, immunohistochemistry) PMID:19626033; (TS26, RNA in situ) PMID:23689133
- Elovl1 (ELOVL fatty acid elongase 1): (TS26, RNA in situ) PMID:23689133
- Ivl (involucrin): (TS23, immunohistochemistry) PMID:33779546
- Megf9 (multiple EGF-like-domains 9): (TS27, immunohistochemistry) PMID:16981854
- Adh1 (alcohol dehydrogenase 1 (class I)): (TS26, RNA in situ) PMID:16047160
- Crb1 (crumbs family member 1, photoreceptor morphogenesis associated): (TS27, immunohistochemistry) PMID:14684155
- Dlx3 (distal-less homeobox 3): (TS27, RNA in situ) PMID:8991098
- Tff3 (trefoil factor 3, intestinal): (TS26, immunohistochemistry) PMID:28485250
- Mfge8 (milk fat globule EGF and factor V/VIII domain containing): (TS24, RNA in situ) PMID:15951990; (TS23, RNA in situ) PMID:15951990; 4 more
- Ptges3 (prostaglandin E synthase 3): (TS26, immunohistochemistry) PMID:28650975
- Bcl6 (B cell leukemia/lymphoma 6): (TS28, RNA in situ) PMID:8912662
- Krt76 (keratin 76): (TS28, immunohistochemistry) PMID:25340345
- Hoxd9 (homeobox D9): (TS26, RNA in situ) PMID:7779685
- Ezh2 (enhancer of zeste 2 polycomb repressive complex 2 subunit): (TS26, immunohistochemistry) PMID:19303854
- Krt1 (keratin 1): (TS23, immunohistochemistry) PMID:33779546; (TS28, immunohistochemistry) PMID:35247391; 1 more
- Gjb3 (gap junction protein, beta 3): (TS26, immunohistochemistry) PMID:7889986; (TS28, immunohistochemistry) PMID:7889986
- Klk8 (kallikrein related-peptidase 8): (TS28, RNA in situ) PMID:9487112
- Klf4 (Kruppel-like transcription factor 4 (gut)): (TS27, immunohistochemistry) PMID:10431239
- Gja5 (gap junction protein, alpha 5): (TS28, immunohistochemistry) PMID:7889986
- Krt10 (keratin 10): (TS28, immunohistochemistry) PMID:25340345; (TS26, immunohistochemistry) PMID:8991098; 4 more
- Kdf1 (keratinocyte differentiation factor 1): (TS24, immunohistochemistry) PMID:24075906
- Phex (phosphate regulating endopeptidase homolog, X-linked): (TS26, immunohistochemistry) PMID:11811562
- Sebox (SEBOX homeobox): (TS27, RNA in situ) PMID:10922053
- Gjb2 (gap junction protein, beta 2): (TS26, immunohistochemistry) PMID:7889986
- Cers2 (ceramide synthase 2): (TS26, RNA in situ) PMID:23689133
- Elovl4 (ELOVL fatty acid elongase 4): (TS26, RNA in situ) PMID:23689133
- Cd44 (CD44 antigen): (TS28, immunohistochemistry) PMID:15854028
- Gclc (glutamate-cysteine ligase, catalytic subunit): (TS26, immunohistochemistry) PMID:11933164
- Sftpd (surfactant associated protein D): (TS25, immunohistochemistry) PMID:21408140
- Hoxd11 (homeobox D11): (TS26, RNA in situ) PMID:7779685
- Calm4 (calmodulin 4): (TS27, immunohistochemistry) PMID:12970338
- Cers3 (ceramide synthase 3): (TS26, RNA in situ) PMID:23689133
